# Lobar Holoprosencephaly

Organism: Homo sapiens
Source: DisGeNET, curated associations
Class: Congenital Abnormality

Associated genes (16):
- GLI2 (GLI family zinc finger 2): score 0.51; CTD, ORPHANET; 1 papers
- GAS1 (growth arrest specific 1): score 0.50; CTD, ORPHANET; 1 papers
- NODAL (nodal growth differentiation factor): score 0.50; CTD, ORPHANET; 1 papers
- SHH (sonic hedgehog signaling molecule): score 0.50; CTD, ORPHANET; 4 papers
- SIX3 (SIX homeobox 3): score 0.50; CTD, ORPHANET; 1 papers
- CRIPTO (cripto, EGF-CFC family member): score 0.50; CTD, ORPHANET; 1 papers
- TGIF1 (TGFB induced factor homeobox 1): score 0.50; CTD, ORPHANET; 1 papers
- FGFR1 (fibroblast growth factor receptor 1): score 0.40; ORPHANET; 1 papers
- FGF8 (fibroblast growth factor 8): score 0.30; ORPHANET; 0 papers
- PTCH1 (patched 1): score 0.30; ORPHANET; 0 papers
- ZIC2 (Zic family zinc finger 2): score 0.30; ORPHANET; 0 papers
- FOXH1 (forkhead box H1): score 0.30; ORPHANET; 0 papers
- DLL1 (delta like canonical Notch ligand 1): score 0.30; ORPHANET; 0 papers
- CDON (cell adhesion associated, oncogene regulated): score 0.30; ORPHANET; 0 papers
- TWSG1 (twisted gastrulation BMP signaling modulator 1): score 0.30; CTD; 1 papers
- DISP1 (dispatched RND transporter family member 1): score 0.30; ORPHANET; 0 papers

UMLS: C0431362
